Factor: E2F8 (E2F transcription factor 8) (part 2 of 8)
Species: Homo sapiens
Database: GTRD 20.06
Method: at least one ChIP-seq meta-cluster of the factor in the promoter, -1000 to +100 bp from the transcription start site

Bound genes, continued:
CEP70, ZNF295-AS1, AC009097.3, GRB2, RAB1A, RAP2C-AS1, BRD9P1, AL136361.1, RNVU1-34, PIK3R1, IFT172, USP9X, LIN28A, SLC39A13, PUM1, PIK3CD, TMEM161B-DT, ICAM4-AS1, HTT-AS, ENSG00000238164, NFIB, NBPF3, UNC79, ABR, LITAF,
PTPRM, RTKN, CLEC16A, AC024451.4, RTN2, SNORD60, ZNF441, ZNF251, ENSG00000279641, TRAPPC2L, AC008635.1, TOLLIP-DT, ENSG00000254010, ENSG00000262262, SMAP2, JADE2, HSD17B2, SNORD13P3, LAIR1, PLEKHG4, ABCC9, AC015819.1, STAC3, EDNRA, SLC39A5,
DNAJC24, TENT4A, IKBKE, FLT4, AC074044.1, LINC00910, FEN1, ZCCHC18, PITX2, PKNOX2, POLR3A, AP003472.2, AC068790.6, LOC105371734, NLRP4, GPM6A-AS1, ENSG00000227038, MIR16-2, RPL37A-DT, GDF9, AURKAIP1, ASTE1, NFKBIB, HDAC7, PRKCE,
RNF213, EIF4E2, STK4-DT, PCDHB1-AS1, ZDHHC9, BLTP3B, CCT6A, AL022100.2, AC026124.2, C3orf36, AC083843.2, CHSY1, MYO5C, STX7, FAM86B2, SOX7, MIR1238, NUP210, RASIP1, PLOD2, SCML2, ENSG00000279700, TOB2, ENSG00000257800, ENSG00000239569,
ENSG00000230526, TRAF1, ZNF700, HS2ST1, CLUH, RAB10, ENSG00000276229, WTAP, RMI1, RNA5SP456, HOXC13, ENSG00000240050, ZNF525, LEMD2, KIF1A, TTC39C, AC008735.2, UBE2Q2, MRPL51, ENSG00000261002, ANKRD53, STAU2, HMCES, CARD8-AS1, EIF2B4,
ENSG00000269352, IGHD2-2, CLIP3, RPS2P33, AL356488.2, ENSG00000267472, LRP2BP, LOC102724637, ENSG00000272154, ZNF347, MYRIP, ENSG00000144785, MIR548AS, EML4, STARD3NL, HOGA1, FLOT1, ENSG00000224318, HLA-V, RNF10, FOXL1, RAD18, TRDD3, NDUFA2, ENSG00000260156,
POLR2D, HHATL-AS1, AL161729.2, CTSB, VSIG10, METTL14-DT, ENSG00000228218, ENSG00000255700, SLC39A1, AC125611.3, SLC7A5P1, ZC3H4, UQCR11, SLC39A6, CCDC12, KIAA0319L, COQ4, RNU6-431P, ADK, TNFRSF1A, HCFC2, RNASE11, CYP26B1, ENSG00000264575, CPNE1,
CAPN1, CRYBA2, MGMT, ALPK3, PPP1R10, AC004471.1, ENSG00000251151, DUX4L34, TCF7, ENSG00000283064, AC007384.1, SKIL, APOLTP, ENSG00000248334, ACAD9, SPEN, CA12, GPR85, PDE3B, PRPSAP2, OSGIN2, ACOX2, S100A14, TRIM32, SYCP3,
FABP7, XRCC6, HAUS3, ENSG00000217718, ENSG00000279114, RIBC2, HSPG2, POLD1, OLIG1, ARFRP1, CFAP57, FAM117A, FHIP2B, TXNDC11, ADAMTS18, AC242426.3, ENSG00000233902, LOC93429, DNMBP, ZMYM6, PDE7B, ENSG00000268266, TIRAP-AS1, KLHL35, LSM4,
FBXL18, ENSG00000230913, ZNF587B, SERINC3, RN7SL868P, RCSD1, FBXO5, ACTR2, CDS2, LOC105371240, PDCD1, TMEM14B, ENSG00000220643, ZNF670-ZNF695, PKHD1L1, TWF1, AC113418.1, PRPF8, BMPR2, LOC100287498, LXN, RPL23, LOC102724323, AL158152.2, WDR48,
PDXDC1, MRPL48, MBD3, RNASE4, ENSG00000274884, LINC02552, PHKA1, TMBIM1, SOCS1, NLGN2, ENSG00000272662, SH3BP5L, LINC02018, NYNRIN, ARL14EP, ENSG00000273047, PTGFRN, RN7SL622P, MIR5091, AL357054.4, RNASE1, ANKRD11-AS2, SLC22A4, NSUN4, ENSG00000105889,
NEU1, LY86, ACY1, RNU1-108P, MAP3K10, IFT22, GJB7, ENSG00000267166, PVRIG, KLF11, ENSG00000248161, AC012510.1, PCDHGA4, H2AC25, GPN3, GRM4, AC011912.1, GON4L, FSAF1, FZD3, AP5B1, NLRC5, SSH3, AC091271.1, TNFSF11,
ERV3-1, NKX6-3, TMEM134, OR5H6, WDR19, ENSG00000282995, ZNF30, PBXIP1, EXD1, NEURL1-AS1, USP34-DT, ZNF486, GALNT14, TMEM14C, RNA5SP89, ENSG00000233081, MOCS2, SNTG2-AS1, SSTR5, ENSG00000249572, AC116348.3, PDCD11, HIBCH, MEGF11, ENSG00000268049,
NTHL1, KIF15, RNU6-1227P, ENSG00000231102, TGIF2-RAB5IF, SLC35D1, GSC, PAOX, E2F6, RHBDF1, RNU6-1113P, NRG1-IT1, ADAT2, VAMP2, LOC124907890, RNU4-60P, AC114803.1, MORC4, TMEM79, MELTF-AS1, FLYWCH2, SNX29, RGMB, RPL13P2, PRKD3-DT,
ENSG00000264148, DECR1, SIGIRR, VXN, CBLN3, AC003991.1, ENSG00000259615, LOC107984851, BDNF, RNA5SP387, ENSG00000279040, SNORD13E, CCDC28A, ENSG00000279602, MGST2, AC005696.2, EFCAB7, PDCD10, LOC100131496, CMTR2, ZSCAN9, AC040904.1, LOC101927495, RNU4-1, ZNF232-AS1,
ENSG00000279594, NUP93, MAN1B1, GPHRA, BRME1, AC008406.3, RNU1-7P, CCDC148, AL355303.1, ARHGAP35, PAX8-AS1, GLT8D1, AIG1, VWA8P1, THAP7, ENSG00000231967, ENSG00000236269, RRBP1, SV2C, PFKFB3, SEZ6, ENSG00000224758, PRICKLE2-DT, ENSG00000239500, LCTL,
AC145285.3, CDR2L, ZDBF2, LMAN1L, MSH2, DCPH1, AC245014.1, MRTFB, ARHGAP32, TEX28, METRN, ENSG00000248459, AC105935.1, PAX9, GCHFR, ENSG00000258256, RAP1GAP, COLEC11, ENSG00000237643, AC010654.1, ADGRB2, LOC124900410, BICRAL, LOC124902709, FGF2,
MED26, CRACR2A, ENSG00000224505, NFIX, CHRM1-AS1, AR, C1QL4, ZNF414, ENSG00000283299, ESF1, LINC02175, PABPN1, GMPPA, GTF2A2, ZNF286A, TAPT1, CCT6P3, ENSG00000233677, AL132671.1, RHOC, CSMD2-AS1, LINC01623, TBX20, ENSG00000256176, RNU6-1183P,
GFM2, GPR160, IRAK3, LOXL1-AS1, PRKCSH, ZNF180, ENSG00000224735, NUBPL, TANC2, CD68, RPL36A, NUDT16L1, ENSG00000272384, ENSG00000238224, ENSG00000239736, ZC3H12D, ANKRD20A18P, ENSG00000223427, TBCC, SCIMP, MRPL40, ZBTB39, KCNH4, ADAP1, GATAD2A,
FAM86DP, TMTC3, AL022328.3, ZNF491, MIR6775, SNHG11, MAST4, RPL10AP6, ITGA2B, KPNA3, PNMA2, NTAQ1, POFUT1, C9orf40, DDX23, SSBP1, PSMA2, MUC5B, GALT, CFL1, FBH1, AL080251.1, MYH7, ENSG00000257723, ENSG00000262302,
RPS6KA3, LRP5L, HSD11B1L, AC016229.2, AL353658.2, ENSG00000226668, AC090739.1, LRRFIP2, TRAV29DV5, TOE1, ZNF608, PNRC1-DT, DCAF6, ZNF582-DT, SALL4, GRIK1, RHOBTB2-AS1, ENSG00000213711, TXNRD2, CLEC2B, ENSG00000204860, WDR45, SIAH3, AC128687.2, AL133396.2,
PRPH, ENSG00000253258, AC055720.2, ABCA17P, AL035420.3, NUDCD3, STAG3L4, OPHN1, RNF216P1, MCTS2, PSMD1, FAM230C, NPHP1, PSME2, UBE2W, VIM, KIF19, CFAP184, NEURL2, MAB21L3, ENSG00000224366, ZBTB35, S100P, AL139412.1, XPC,
CYP2J2, GPRC5B, ADGRV1, MIR193B, ENSG00000270611, LRP8, ANKRD33, BCOR, HSD17B7, PYGO1, ENSG00000272677, ASIC4, PCBD2, XTBD1, TATDN3, GNAO1, MRPL19, MUC3A, RASSF1-AS1, POR, AC243654.1, ENSG00000229922, TPI1P2, TFR2, TMX1,
MORF4L1, SNHG26, WWP2, ENSG00000273340, ENSG00000226386, CCDC169, RNF14, IQGAP3, DYNC1I1, ENSG00000249096, EHF, FCER2, CKAP2-DT, MIR4435-2HG, DSCC1, ENSG00000254067, MYL12A, DAP-DT, ENSG00000256407, DDX47, HSPA4, CZIB, MRPS6, ADIPOR2, ENSG00000261349,
PPT1, ENSG00000259595, RNVU1-32, SLC17A9, SLC26A9, SYT2, BUD13-DT, ALG11, WDR86, CRABP2, PTRH1, PITX1-AS1, UBP1, AC103719.1, AFF1, NR1D1, C3orf70, ENSG00000259409, ENDOV, RLIMP2, AF127936.1, NGLY1, VWC2L, ENSG00000225039, RN7SL89P,
LPCAT4, RFWD3, BCAR3, FLVCR2, DSTYK, FRYL, GPLD1, ENO2, LRRTM3, LMBRD1, G3BP2, AP001160.4, RNU4-49P, STAT5B, AC012676.3, MED9, ENSG00000273269, JAKMIP1-DT, BX284668.6, NMD3, CTBP2, SACK1F, HNRNPK, HSPA5, KCNK10,
WSCD2, LINC00680, KIF18A, AP1S3, REEP2, ISL2, ISL1-DT, CARF, UNC13B, ZNF804B, ENTPD6, ARF3, ENSG00000230185, FPR1, SFMBT1, RNU7-140P, POLR1E, ENSG00000254860, NRG3, AC091979.2, GK5, ENSG00000259515, DKKL1, FAM157A, TRDJ2,
GNAI1, LOC390332, LINC01825, EARS2, ATG2B, GOLGA8A, USP18, CHURC1, RNASEH1, CA5BP1, NCKAP1L, SLC35C1, BOLA3, USP41P, NFASC, AL139286.2, NDRG4, ATP10A, SLC2A14, ADI1, JUNB, ARHGAP26, TMEM258, ARK2N, DCTN1,
ZNF98, UQCR10, RNU6-240P, DXO, SERGEF, LINC02569, C11orf42, RAB40B, LINC03033, MCM4, NDUFV3, SLC66A2, LRRC63, PEX5, TNC, LINC02845, WDR33, ZNF397, ATP2B1-AS1, GDNF, BCL6, MIR618, ILF2, ENSG00000255864, AMPD2,
TTC7A, VAMP7, LOC100129844, ATP6V1E1, PMPCA, H3C12, PDCD1LG2, SAXO1, MIR137HG, ZNF318, AC133065.1, MYOZ1, AL592431.1, MIR770, AC006270.1, MIR202HG, L1CAM, USP53, SAE1, MT-RNR1, TMEM263, CFAP251, CDAN1, FKBP11, C16orf95-DT,
TFAM, ENSG00000261886, GRIN2A, VMP1, SVEP1, MYBPHL, RABEPK, UIMC1, AL590227.1, AC242842.1, ADGRE3, FLNA, BMS1P1, AP000254.2, DAW1, AC022364.1, GLB1L2, ENSG00000283201, ENSG00000229431, LINC00466, SNX30, AP006287.2, FBXL2, REEP6, LINC01162,
FZD1, DRG2, SNORD127, TRIM11, ENSG00000149557, CRYBG3, ENSG00000283057, KRTAP23-1, KDM5B, DAAM2, MIR5194, LINC01816, STK17B, NLRP1, FAS, GPR39, ICA1, LARP1BP2, TSPAN8, FBXL9P, CCDC85A, TM6SF2, UNC50, ATF7-AS1, MILIP,
SIPA1L3, AC003982.1, ZNF91, AC002401.1, PPP1R13B-DT, DUX4L17, C1RL, AFF4-DT, LCE2C, SLC25A34, KLHL7, MIR199A1, GLRX, SNX3, NAA40, ENSG00000164053, PKP4, DDX25, CEP170B, ENSG00000237499, FBXW9, ENSG00000248880, RPL23A, LYSMD1, ENSG00000249141,
ALG1, RTN4, B3GAT3, SEPHS1, ATP6AP1-DT, TAF6, RNA5SP18, VPS26A, NPLOC4, ENSG00000226747, CLEC2D, WASL-DT, ENSG00000226445, ELF4, CCDC43, ELP3, ENSG00000186301, ELOVL7, H1-3, BLM, KBTBD12, ARAP3, IL11, RPS27L, PIGL,
KCNQ4, AC007283.1, ATP6V1B2, FEV, LNX2, CAGE1, GIRGL, LOC100421259, GAS2L3, ENSG00000272994, CUTA, THOP1, AC124067.1, WRN, SYT9, ENSG00000279593, PDF, SAMD12, NDUFA12, ETNK1, RPS13, MITD1, THBD, GALNT7-DT, PCTP,
VSTM2A-OT1, BCL7C, ENSG00000279430, LINC00635, ENSG00000232504, MEFV, COG5, NAA25, LGI2, C12orf60, UACA, STON2, SH3RF2, TBX6, ACAP2, AC006547.2, GGH, NXN, AL512625.2, MHENCR, AC025947.1, CDC16, MIR3928, GPC2, AP003396.3,
ENSG00000226968, BLK, ZUP1, MORN3, IGBP1, TERT, AC018521.2, TMED7, ARPP19, ENSG00000224723, ARHGEF7, ENSG00000271853, ADPGK-AS1, MTRES1, HOATZ, CHEK1, FKBP10, CFAP298, MAP3K12, C12orf75-AS1, HHEX, RGS2, KDM7A, TRUB1, STUB1,
ALDH2, FCSK, RNF115, ALOX5, CBR3, TMEM255B, SLC45A1, THEMIS2, ENSG00000258674, DUSP2, TMEM266, CARNMT1, POLA1, HASPIN, SUPT4H1, MTAP, CYP3A7, SLCO2B1, ATP6V1F, OTULINL, SHANK1, LDC1P, CHMP5, TGFB1I1, DCP2,
SSPN, SH3TC2, CDH3, PIGA, TUBB8P7, ENSG00000234142, FOXJ3, TM7SF2, LETM1, AC005993.1, RALA, AC093423.2, ELOVL2-AS1, GPIHBP1, CIMAP1D, KIDINS220, MPV17L, EIF3K, ENSG00000251079, NUFIP1, MRPS10, ENSG00000203804, ENSG00000254240, ACTN3, APOA1,
RNU6-7, ACP3, ZNF792, ENSG00000267778, CD63-AS1, TFEC, ARHGAP18, BTBD7, CDNF, CCT6B, ATF7IP, LOC105377858, SPATA2, CIB4, ENSG00000250271, ACTB, GFI1B, AC027601.4, SPNS2, RALGPS2, RADIL, GRID2IP, FLT1P1, SNRPC, AC015813.1,
LOC100129434, METTL5P2, ZMYND11, AF111167.1, TPTE2, CTSD, TRBV8-1, VWA1, ENSG00000280233, SLC25A42, TEP1, F3, WDR82, ENSG00000188365, GINS2, HEBP2, ENSG00000264920, TMEM71, SBNO1, ANKRD7, GDPD3, GPR87, ARL17B, UCN2, RNU6-843P,
ENSG00000267699, RNU6-188P, ENSG00000247699, FGF11, PIP5K1A, ZNG1A, AL133346.1, LINC03016, ACTL6B, EXPH5, AC010997.5, NDUFB2-AS1, ENSG00000262434, ENSG00000270084, TGFBR2, SBF2-AS1, MAGOHB, SOWAHA, ABHD4, ENSG00000272896, MAGT1, B3GALNT2, KATNB1, BICRA, SOX11,
PLD4, ZNF248, UCKL1, RNU6-1224P, RAD52, LINC02693, TMX2, RNU6-1158P, PFKM, LRATD1, TTC39A, ENSG00000259059, VANGL1, NEUROG2, SGCE, DENND3, SNHG1, DGKI, ENSG00000263453, NIP7, PHOSPHO2, RAB40C, C2, ZNF672, BIRC7,
AC018557.2, CLEC4OP, TMT1B, TRIM69, ENSG00000235945, RNU6-169P, VSTM4, ENSG00000283270, IFT38, RNA5SP362, RPL22P19, DPM1, PTCSC2, TASP1, HMGB1P19, TMEM33, NCF4, DIPK1A, AC009951.5, CEPT1, MAZ, MYO9B, OR52K2, LOC100507336, FAM222B,
AC012181.1, ENSG00000121388, AC024909.1, PXMP4, PRMT1, MIR4488, ENSG00000236200, CCDC78, SDR16C5, PBLD, ENSG00000249240, TCAP, INTS15, LOC101927608, ENSG00000259474, NUP160, CASC2, ARL6IP4, DDX54, BAIAP2L1, DDX1, LOC127814295, RPL7P19, MINDY1, ENSG00000251396,
LRRC8C, SNORA14B, SIRT6, HDHD5-AS1, IPO9, TLCD3A, ZNF585B, PTPRJ, POLA2, LINC00589, ENSG00000249085, RNA5SP321, SCN9A, ENSG00000270593, TRCG1P, ABCC5-AS1, ENSG00000279791, KRIT1, ADARB1, ZNF335, NRROS, MCM8, MUC13, CDK11B, HNRNPF,
ST7L, CHMP2B, ZNF574, DAD1, RPTOR, ENSG00000258656, NAA80, ENSG00000268230, JCAD, AK2, CHD8, SLC35A1, ENSG00000254596, NDE1P2, SWAP70, SLC31A1, SAILR, ENSG00000216906, WARS2-AS1, AL158801.3, MIR3188, TRIM33, KCNQ5, ZNF583, IGSF3,
DSCR9, ALPL, TPH2, DMD, ENSG00000255409, TIMM44, SIVA1, ENSG00000275948, BROX, UFC1, WASHC2A, CTSC, DUBR, APAF1, ZBED6, SNORA61, ATAD2, TESK1, LHPP, FAHD2B, AJ009632.2, NAA15, ELOVL1, EMC6, PLK5,
HERC6, ENSG00000260328, ENSG00000256073, LRRC1, F2R, GLB1L3, STPG3, AL020997.2, WWC1, RPL9, NMNAT3, LINC01572, CEACAM3, ENSG00000225336, NKX2-6, LRRC75A, ENSG00000249985, SRD5A3-AS1, PKN3, LACTB2-AS1, H4C9, DOT1L, LCLAT1, PLEKHA4, ENSG00000261604,
GAS1, PICSAR, AC073283.2, SHBG, TIMM23B, AC073389.1, ENSG00000176700, HABP4, SMOC1, GCAWKR, RAP1B, GTF3C2, ST6GAL1, AP3M1, CHI3L1, ANAPC13, BMP8A, ERGIC3, PLK4, CSTF1, KCTD2, EXTL1, GREB1, DPY19L2P1, JRKL,
GRAMD1A, DAZAP1, NSUN2, MIR4525, UBXN2B, ENSG00000004866, CYTH2, PEX11A, SLC30A10, THUMPD2, CYP24A1, ENSG00000253445, RNF157, LRP3, GNA15-DT, CCN2, AL133243.2, EVPLL, BEST4, AC008115.1, ENSG00000250762, SIRT5, FAM218A, FDPSP3, PEX10,
MED14, ENSG00000260669, NICN1, MSANTD4, CDHR3, AXIN1, CDC5L, SCLY, IL10, ENSG00000240535, TEAD4, SLC4A7, ENSG00000223847, PGK1, MXI1, ODAD4, RNA5SP260, MAMLD1, EHBP1L1, EWSR1, MRPL2, ENSG00000233170, PRSS56, CCDC15, LRPPRC,
RNU6-1262P, IMPG1, HOXA5, LINC02281, GNB1, TTBK1, PARP15, SCML4, RNU6-863P, LINC00605, SP6, ZNF506, HSD17B12, SLC44A3, ENSG00000272523, AC008403.3, ZNF285, GOLIM4, ENSG00000278050, FOXB2, AL161937.1, HIGD2B, ENSG00000245970, PPA2, VPS9D1,
CYBA, FMO4, DDX60, PAQR5, AL928654.2, ENSG00000268364, AP2M1, ENSG00000267174, ENSG00000253785, SUCLG2, ENSG00000279591, ZNF750, BSN-DT, ENSG00000182257, FAM149B1P1, GAL3ST2, CPNE5, CCDC47, ZNF519, CCT8, AC005609.2, ENSG00000237298, ENSG00000232486, ARNT2-DT, SDR39U1,
ENSG00000250517, AC015912.3, CHST8, LOC442497, CFAP97D1, LOC124903619, TTC9B, ASCC3, GTF3C3, ARFIP2, HLA-DOA, AC137590.2, ENSG00000279601, KAT2A, AC127521.1, RN7SKP117, GTF2IP4, MSS51, NCR1, ZNF366, LOC124902105, VASN, ZSCAN5A, RAB30-DT, AC025257.1,
LINC01750, CCDC69, BCLAF3, SIPA1, NOVA2, ZNF713, DPEP2, SLC38A7, TIGIT, ENSG00000257808, AP001469.3, ENSG00000251003, AURKA, ZNF428, AC009088.3, MIR5707, SLC29A3, ENSG00000257336, PPP1CB, SMPD2, AC090607.5, RNU5E-1, NID2, SULF2, SPATA31G1,
EIF2AK4, SNX19, ATP5PDP1, ZNF195, AP003115.1, SECTM1, ZNF738, TUBB2B, SNORD113-4, DUSP12, CXXC4, FTX, ENSG00000234350, TNFRSF10B-AS1, IGSF5, MRPL1, AC005746.2, PACSIN1, C5AR2, C5orf15, LTBP4, TAF12, MIR126, KLHL25, LINGO1-AS3,
ENSG00000228782, SLC50A1, SMYD4, ZNF865, ENSG00000270069, ENSG00000204011, ZNF573, LINC00908, DNM1P17, RABGAP1L-AS1, PGPEP1, GLRA3, RTL10, SLC1A4, AL117332.1, SKIC3, LOC124902629, KIAA1614, TMEM14A, BATF, ENSG00000229299, SNRPB2, POC5, ZNF600, SCIN,
PLEKHO1, ENSG00000273472, CAPN10, ENSG00000214347, ENSG00000279472, ENSG00000252550, HDC, TMC5, PAX8, AC098934.4, OGA, BRPF3, ENSG00000236677, PRR23A, RALY, FAM234A, AP000769.2, PLA2R1, OTUD1, TSSK6, LRP4, P4HA3, PPP4R3A, UBE2F, CLASP1,
RHBDD2, AGO3, AP2A1, N4BP2L2, TRGV5P, SLC12A2-DT, MYBBP1A, BCS1L, AC092111.1, ZDHHC1, ENSG00000228816, SH3BP5, THAP12, CETN3, NDUFAF1, ZBTB34, PPIE, RASA3, SRGN, SMG6, ENSG00000230313, POMP, GPANK1, SFPQ, RARS2,
MT-TI, ENSG00000229989, PRPF39-DT, AC129510.1, SNORD15A, PSMB1, MEX3C, GSE1, RFX7, MC5R, HS3ST4, THSD4-AS1, KIAA1217, UTP20, LINC01013, ENSG00000248668, ZNF593OS, THG1L, ENSG00000267595, PRSS29P, GIPC3, ZSWIM6, PJA1, LIPG, RAB27B,
TMEM70, SYTL3, PRDX4, FUBP3, ZNF71, EEF1AKMT1, MPZL3, ENSG00000267662, SLC22A8, ICAM2, RNVU1-4, RAB28, ORC1, ENSG00000228252, ZNF620, MIR219A1, AL391069.3, MXD1, AADACL4, LFNG, C9orf152, TRPC4AP, MAPK6, MYL6B-AS1, DNAJB14,
BNIP1, LRP10, RPSAP31, HECW2-AS1, SEMA3A, SRFBP1, CFAP107, SOCS3, ZNF833P, MPI, AC012615.4, PCDHAC2, LINC01322, ZNF282, LINC02684, ZNF836, CEMIP2, AL353801.3, STARD6, DCXR, FCAMR, RPL21P66, NEK4, LINC01629, CHURC1-FNTB,
GTF3C2-AS2, ATP5MC3, ATRX, MIR5692C2, RFC4, GSK3B-DT, AL009181.1, HNRNPAB, TRMT10BP1, GGA3, TNS2, ITGA10, LOC101927793, CLVS1, AKAP1, SP8, STEEP1, SLFN12, DDX43P3, MIR3202-2, GRIP2, CIAO2B, SRPK1, RAPH1, SFSWAP,
NUP54, SLC11A2, TWIST1, RPL27P9, MYLIP, MORN2, RNA5SP202, ARHGAP33, KIAA1586, STARD4, ZRANB2-DT, APOOL, ENSG00000205622, ZNF581, EFEMP2, MIR3148, NFS1, SLC7A7, ZBTB1, RPIA, SLCO1A2, SPAG1, MAN2B2, MROH6, NCK1-DT,
ENSG00000176933, ZFAND3, MIR4515, ZNF490, DACH1, MTRFR, LACC1, DBIL5P, LIN37, EIF1P4, RNA5SP200, ARIH1, ENSG00000277830, ENSG00000267261, ENSG00000230157, DNAJC19, NSUN6, OSGIN1, LDLR, RPS14, ENSG00000261265, TROAP, LOC101927661, RPRD2, LRTM1,
NHERF2, SEPTIN7P9, PDLIM3, TSPEAR, C8orf44, ENSG00000283273, QSOX1, SP7, SNX32, RPL36P10, LIG3, RBM12B, DNAL1, PTPN14, AL162497.1, ENSG00000274922, AL359878.1, ZNF438, AP000936.1, LIN52, ENSG00000255054, HCK, ZFAND6, VCAM1, TK2,
LRAT, ENSG00000283245, DHRS4L2, C11orf58, AATF, RIOK3, RPN1, PEBP4, ESR1, ATP6V1G1P5, ENSG00000228702, SCARF1, ZNF687, COG3, SLC16A6, STARD5, GANC, ZSCAN1, ANKRD20A3P, HS1BP3, ENSG00000258465, PYCR1, CNOT11, TAF5, PTPRF,
AC025437.3, C16orf54, ADCYAP1, AKAP17A, GEMIN8, LMO2, NCAPD3, ZBTB44-DT, AREG, MIR6499, IDI1, SRP19, TMEM86A, MYPOP, TIMM13, AC022182.1, MIR4497, ENSG00000279283, USP3-AS1, GAR1-DT, TUBA1A, CYB5D1, ENSG00000234685, ATP11B, ZNF136,
ADAM15, CDKN1B, AL158151.4, COX10, ADAM20P1, TEX2, TOMM40L, XPNPEP2, RN7SL657P, IRGM, PHF8, ATP5PB, IFRD1, AC104984.2, TMEM52, DNAJC6, RNU1-65P, ENSG00000253133, PLEKHO2, SDE2, AC139530.1, TIMM23, AC022784.2, MTA2, EPB41L4A-DT,
BAZ1B, NTN3, ENSG00000236519, DICER1, SSB, AL050343.3, Z98941.1, MADD, AL031710.2, CCND2, AC018607.1, TMEM209, ENSG00000253125, RNU6-913P, EIF6, AL445490.1, TBC1D13, AC138028.6, ENSG00000234494, ZNF493, ENSG00000271536, PKNOX2-DT, SLC38A4-AS1, ATOH8, MIR326,
GRM1, MIR1258, GEMIN5, TATDN2, ST3GAL4, ENSG00000272525, AF131216.4, ENSG00000230084, ZNF302, ENSG00000271137, MYNN, UCHL5, RNU6-408P, SCRN3, KCNJ2, MRPL43, ALG6, AC090826.2, RHBDF1P1, SNORD114-11, PAGR1, AC012065.1, TRMT9B, ZSCAN21, AC015574.1,
LINC02965, ENSG00000229988, AL160286.3, ENSG00000239899, TBC1D4, LINC01011, ZNF100, WARS1, MBTPS2, ABCB11, ADRA1A, ITPR3, ADCY9, ITFG2, LOC105374428, ENSG00000276470, CHRNA7, CALM3, NTNG2, CCDC150, ASTILCS, AC079790.1, CNKSR3, ISM2, TMEM67,
SNORA80B, MIR4706, TRIP11, LINC01888, GRTP1, MT-TK, CADM2, AL512506.1, ENSG00000251112, TMEM95, AC025171.5, ENSG00000264193, SLC30A6, NAA50P2, AC096637.1, PTTG1, AL450992.1, LOC105369885, PAWRP1, ENSG00000176222, AC108673.2, LINC02192, ELN-AS1, SLC20A2, LOC124905119,
SMAD3-AS1, IRS2, RHOH, DDR1, ARID1A, AC022154.1, ENSG00000272081, ESYT2, AC022098.4, HYPK, ZIC3, LAMTOR1, ENSG00000175730, CEP20, H2BC10, ST6GALNAC1, PGM2L1, AC090506.1, CREBBP, IPO4, TBCA, TIGD3, FAXDC2, MEIKIN, METTL21C,
ENSG00000231840, COPB2-DT, ENSG00000275645, MYLK3, ENSG00000235120, UNG, ENSG00000280367, VIPAS39, ENSG00000251591, CD101-AS1, NPAS2, SYNJ2, ENSG00000272888, ORAI3, PPP1R37, RBM4B, CCNP, RN7SKP190, ENSG00000196605, CSNK1E, OSGEPL1, ZNF25, HSPA9, RPS4Y1, CENPBD1P,
TELO2, ZNF500, GPATCH4, ENSG00000224604, ERGIC2, COX16, OR10J4, ENGASE, RN7SL659P, EPB41L5, ARHGAP27P1-BPTFP1-KPNA2P3, PRPF40A, CNDP2, SETMAR, DHRS7B, ZNF3, SNORD3G, COQ5, ENSG00000269476, USP51, LOC124905092, ENSG00000257489, MIDEAS-AS1, ANLN, ZNF341,
LCN9, YBX1P7, ENSG00000269139, S100A9, ENSG00000228801, ZDHHC6, PAQR9-AS1, ENSG00000251445, ENSG00000279407, DDX19A-DT, MIR4310, C11orf65, ATXN7L3, AC007950.2, SIK3, ASZ1, RNU6-731P, INTS6-AS1, CRYBA4, AC013546.1, ERAP1, PANK4, ENSG00000253266, SMIM31, FAM110C,
KLRK1-AS1, P2RX1, MNS1, SMAGP, NOL11, TULP2, HMGB2, AL451085.1, MT-ND1, ENSG00000260923, LOC124906892, SNX22, TIPE2, RBM4, CAMK4, WT1, LOC102723324, ENSG00000274798, SLC6A6, ENSG00000271616, CD276, LOC124904965, AC004448.1, OAS3, GSTO2,
TMEM234, RIOX2, PFDN6, MIR4648, PTPRG, ENSG00000258487, ENSG00000270269, ENSG00000268107, PLRG1, HSCB, ENSG00000268163, FIGNL2-DT, ZEB2, RASAL3, PBDC1, CD93, NHLRC1, PCDHGA9, CFAP74, ENSG00000267980, TOR1B, ABHD14A-ACY1, LOC102724159, AC145285.6, CALML6,
SH2D7, KCMF1, SFXN1, FAM20A, ENSG00000219375, ST3GAL3, UBXN6, RBM14-RBM4, RGS18, LOC112268270, PPP4C, GALNT2, ENSG00000276680, MAPRE1, TUBGCP2, SLC18B1, ENSG00000259843, AC092140.1, AL139246.5, YRDCP3, RNVU1-18, OASL2P, HIBADH, CHRNA1, A2M,
RNVU1-3, DDX43, DTX3, ENSG00000278708, LMAN2, ZNF528-AS1, PTPN12, PTPMT1, LOC101927018, ENSG00000228169, SGSH, GPALPP1, MAMSTR, AP001172.1, LOC124904478, EIF4EBP1, KLHL28, ENSG00000267532, AL161638.2, EPB41L1, PDE1C, ENSG00000280163, AL157904.1, VWF, HECW1-IT1,
ENSG00000146147, CNIH1, RIPPLY3, AJ239328.1, ENSG00000279821, AC046130.2, DHTKD1, KCNH6, ZSWIM9, SYNGR4, ENSG00000258017, PNPLA5, CHST12, AC239868.3, IGHD1-14, AP001330.4, LOC105372253, NHS, SLC25A20, PKIA, RN7SL395P, REPS2, ENSG00000265008, ABHD16B, WDR11-DT,
OMP, RPL23AP3, SKIDA1, EIF5B, AL353708.3, WDR36, GINS1, RGS10, RNA5SP298, ENSG00000265794, HACD1, PANX2, LAPTM4A, LINC01978, EFCAB6, TMEM170B, TMEM182, RUMY2, SENP8, GON7, AL732314.4, IGLC4, RNU6-604P, ENSG00000269590, NCAPD2,
ENSG00000237955, RSPO3, DRC3, ENSG00000280326, SETD6, OSM, ENSG00000260443, SCAND1, DCTN3, MAPKAPK5-AS1, VWCE, SHD, ZDHHC20, RFC2, GLRX2, ENSG00000226435, RRM2B, SMIM10L2A, ENSG00000274835, MX1, UBE2L3, GATA4, ENSG00000229666, APOBEC3F, FARSB,
AC105020.6, FASTKD4, ENY2, MYCBPAP, SIRAL2, EIF3A, MEN1, AC135048.3, DNAJC7, TTC28-AS1, ZNF510, QSOX2, RPL27A, LOC100288123, MED17, SLC12A9-AS1, NUDT19P4, GPR107, NBAS, CDK1, EDRF1-DT, ZP3, COL5A1, HORMAD2, RAE1,
ENSG00000280352, IL1A, CAPN8, MRM1, FAAP20, ASPDH, CNPY1, NAF1, LINC02090, LHFPL5, AC103703.1, MRPL41, MTTP, AC073050.1, LMNB1-DT, NDUFC2-KCTD14, RHOD, ENSG00000226819, RAB21, TSC22D4, NTN4, HDAC4, S100A10, EPHB1, ATXN7L1,
ENSG00000280187, IGF2R, C6orf120, PRAF2, GFAP, CLCN6, MAT2A, LINC01163, DMRTA2, KRT18P41, AC105389.1, ENSG00000259010, ZBED5, AC130371.1, LOC400627, AC092422.1, SORBS1, ZNF816-ZNF321P, TPT1, ZNF688, PIGX, ENSG00000267228, FOXC1, GNAQ, NYAP1,
KDM5A, SS18L1, ZNF346, SMO, ENSG00000274154, EIF4E3, WDR44, ENSG00000260565, TSNAX-DISC1, KIF3C, ABI1, RPAP3, CDK6, ZMYM5, TNFRSF10C, HECW1, GPRC5D-AS1, TAP1, MRPL11, ARID1B, SMARCA5, AC091685.1, PRAG1, RPL5, GTF2H5,
APOL2, KCNA1, SLC24A4, OGFOD2, TRAF4, ANKRD34A, DAPP1, ZNF454, ZNF736, LINC01600, AC022146.2, ENSG00000227946, C2orf72, OR14L1, TET3, ENSG00000282907, AL592424.1, AC022558.2, LOC124902923, PHYHIPL, SLC9B1, EDEM1, SEC61G-DT, SMAD6, CLDN16,
TICAM1, GALNTL6, ITPKC, EZH2, DMXL1, URGCP, TMEM74, MAPT-IT1, PNMT, ENSG00000254553, FBXO7, VEGFB, ZNF776, DHRS12, TBC1D8-AS1, LINC02615, TSNAXIP1, NSMCE1-DT, LOC101927609, JAKMIP1, ENSG00000196826, ENSG00000276685, WNT4, CBL, HS3ST2,
NEK5, DEPDC1-AS1, FRMD6-AS1, AL023284.4, NANOS3, AC119677.1, NGRN, ENSG00000282864, KATNIP, DHRS4, CZIB-DT, SMG1P1, MRFAP1, AL691482.3, ENSG00000270316, PIK3C3, SH3BGRL, ZNF16, VDAC1, HECTD4, AL132655.1, UTP4, CTHRC1, ENSG00000250727, ALDH1L1-AS2,
FAM24B, C11orf97, ARHGAP11B-DT, SH2D3C, AC134349.1, HMOX2, ENSG00000270739, MIF4GD-DT, NEPRO-AS1, CEBPZ, HAUS5, POLR2C, MFF, ANTKMT, AC117465.1, ZKSCAN1, DCDC1, LDB3, OXR1, SIAE, SAMM50, DIP2A, AC008738.5, LAMTOR5-AS1, SYT16,
AL034376.2, AF111169.1, PCNA, SHARPIN, ZNF542P, ENSG00000279076, RNA5SP228, LOC101928389, BPHL, ZNF8, AL590133.1, GK, KIAA0825, CYP2U1-AS1, CLIC1, CD244, ENSG00000243974, LGALS8-AS1, RPL7L1P8, LINC02958, SETD2, MRPL58, MYO1B, LINC02346, ENSG00000274579,
AC007728.3, AC010333.3, ENSG00000174912, ENSG00000268758, PVR, PCNX2, ENSG00000234509, RNFT2, CERS4, PRR25, ENSG00000259675, ENSG00000215838, MRPL28, ENSG00000255790, EML2, SMARCAL1, RRP7BP, SELENOW, CA9, AC012306.2, ARL15, FOXK1, SPCS1, TEKT1, PRPF19,
DYNC1I2, HSP90AA1, SBDSP1, COX15, NXPE4, TAS1R3, MEI1, ZIC1, ZNF343, AC138207.4, PDE4C, ENSG00000248682, ADGRF3, RNF41, ENSG00000242136, ADCY10P1, OASL, AVPR1B-DT, SNTB2, LIPT2-AS1, ATP5MG, ENSG00000270344, PTER, B4GALNT2, TRPC3,
TYW1B, ZBTB38, AC105275.2, XBP1, EXO1, MIR3124, ACP4, HSBP1, LINC03017, CARD16, ENSG00000223401, ENSG00000218574, ENSG00000267422, LARP4B, CHD7, HAND2, EPPIN, ZNF267, AP003068.1, SNHG18, TBPL2, AC010335.1, AC087276.2, FUT8, DRC9,
NAB2, BANK1, ENSG00000225808, CYRIB, RNA5SP211, WDR7, LAT, WDR93, C1orf210, PTP4A2, MYBPH, CD300LF, TENT5C-DT, AC078929.1, USP24, ACSL6, SNX29P2, CKLF-CMTM1, LYPLA2, MKI67, DNALI1, TRIP12, ACBD7, DHX40, MIR9-3HG,
PRELID3B, B3GNT3, LINC00681, ENSG00000271576, AC106052.1, ZNF300, MT-RNR2, WAPL-DT, PIPOX, ENSG00000250222, RN7SL200P, TMEM18, DCAKD, VAMP4, NONO, RPL21P43, ARL1, CD300LG, AC003965.2, PIRAT1, ENSG00000257718, IL4I1, AC112907.1, MTHFD2L, SNORA7A,
AF131215.7, ENSG00000249494, CDH23, PCGF6, RAD54L, AC011466.1, ENSG00000232546, RNVU1-26, LOC101928335, CCDC66, WNT2B, ERVFRD-1, RCC2, DCUN1D1, ACTR1A, EIF3B, STK32C, TAB2, WDR89, BEX3, LOC101927702, PSD2-AS1, ENSG00000228404, B3GALT5, MAF,
AC012640.3, SP1, PCDH1, TANC1, MARCHF5, AL157871.5, LINC01562, AC010883.1, COPS9, BNIP3L, CALCR, PNRC2, HIST1H3B, SOCS4, RAP2C, AC010834.1, POLR2F-AS1, ZNF638, LOC101926907, AC091163.1, EN2, ENSG00000264300, PCYOX1, SAR1A, GRM7-AS3,
AC016586.1, ENSG00000253633, RND1, PMFBP1, AL355472.2, EDF1, IL7, TMEM260, AJ003147.2, MSMP, MED21, TRAJ10, ANKRD30B, MTIF3, LSM10, ENSG00000279650, DNAAF3, ENSG00000259109, MTHFR, ENSG00000259348, ANKRD42-DT, ENSG00000181222, PODN, TNFRSF10B, PRKCQ-AS1,
KYAT1, LINC01347, DESI2, ALDOC, MEF2C, SNRNP48, MIA2, NECTIN3, AC099398.1, AC130324.1, TMTC1, IPO13, ENSG00000277108, AP000894.3, ENSG00000246898, ENSG00000267385, CMPK1, ALDH1A3-AS1, CDK12, TCEANC2, SCAMP1, EPHX1, GUCA2B, AC090630.1, SCAT1,
PDE7A, PBX1-AS1, SEM1, CD2BP2, ENSG00000166272, CD83, RNU7-27P, ENSG00000267598, EN1, SYNGR2, GUCY2D, FSTL5, ENSG00000232080, PAPPA2, CFTR, TBC1D31, ENSG00000227671, RPL21P107, BMS1P4-AGAP5, SEPTIN10, HOXD3, IFIT3, CD74, ENSG00000226954, HR,
PLEKHG1, SCN3B, VANGL2, URB2, ATP5MJ, TTI2, RBMX2, ATG16L1, SEC23IP, PAFAH1B3, RNU1-73P, SPTAN1, AC020558.2, PPIB, PLEKHG4B, ENTREP3, ENSG00000282732, CCL23, ZYG11B, ENSG00000272741, RAB33B, NPTX2, AC093620.1, KRCC1, VPS36,
AC245884.8, NDRG3, HOXB13, HBP1, MECP2, ZDHHC8BP, ENSG00000230091, ADD2, GFPT2, RNU6-1016P, ENSG00000275875, HYAL3, PTGIS, H3-3B, RBM27-POU4F3, ENSG00000231113, IPPK, CENPW, ENSG00000255519, RPS6KA5, ENSG00000231392, ENSG00000184220, LINC02734, ANKRD30A, FAM193B,
CATSPER2P1, LINC02202, PRTN3, VARS1, CLUL1, CFAP44, KANSL1L, PIK3C2A, LRRC31, PRKAG2, MTHFD1L, AC020891.3, CCDC120, LSM6, ENSG00000224689, NRG1, LLPH-DT, SACK1G, BPIFC, AC068768.1, ZNF559, BATF2, ENSG00000277583, MYH10, USP27X-DT,
FAM86C1P, DHCR7, LOC124900429, RNF25, MDFI, UROD, NSD1, ONECUT2, OSGEPL1-AS1, H4C5, MIR616, LOC100129923, CLTCL1, DIAPH2, NOVA1, ESAM, LCDR, TACC1, AL122034.1, GNAS-AS1, HIRIP3, ENSG00000279130, COL25A1, KIF4B, MCM3AP,
PLAAT5, SPHK1, SALL1, CRADD, SOCS5, LYSMD4, HOXC4, PTPN13, EML4-AS1, AC116096.1, TRBV20OR9-2, HAGLR, LINC01257, AC010536.2, ENSG00000227141, ZNF780B, RNA5SP284, PLXDC1, RASL10A, ENSG00000280312, HNRNPM, KLHL32, CASP6, DDX50, NIBAN1,
SHISA9, SAXO4, LOC100507053, TNKS, MC3R, ENSG00000254120, LINC02210, RPRML, AC016737.2, AC069148.1, ATP11C, DNAJB5-DT, ENSG00000248751, STAT4, ITGA9-AS1, EHMT2, AGTRAP, IRAK2, UBE2J2, DDX5, RBM44, LINC01271, RNU6-664P, P4HA2, AC009229.3,
AC092162.2, LRIT1, LIPH, NMT1, SGK1, TMEM250, RNU1-1, HOXC5, RNU6-1115P, MISO1, RPS6KL1, ENSG00000280304, PABPC5-AS1, RNU6-135P, MED10, Metazoa_SRP, FAM13C, OCIAD1, DACH2, GRSF1, POLR2J, ENSG00000233712, KDM1A, MGAT5B, MS4A3,
AC127496.6, ENSG00000239293, CISTR, FHL1P1, TUT1, LCAT, ASPH, GRK4, RNF6, ENSG00000227492, ZNF212, ENSG00000236658, MIR7974, ENSG00000263237, PRPS2, RANGRF, ENSG00000280182, LINC01258, CXorf38, AC074327.1, DNAJC16, NFKBIE, COBLL1, CNTNAP5, CERKL,
PCOTH, OSER1-DT, MIR4453HG, KMT5C, NELFB, LINC01526, CCDC121, RNU6-315P, VPS72, NAV2, ENSG00000267360, SLC37A2, ENSG00000259557, GAREM2, TTLL8, IGLJ4, RPL8P5, ENSG00000226200, PCIF1, ENSG00000227295, LIMCH1, CEP57L1, ZNF526, MIAT, LOC124900316,
AC008875.1, AC124283.1, JAKMIP3, ENSG00000276418, HSPD1, MUS81, PPP2R3C, ENSG00000249360, ELP6, RBM12B-AS1, ENSG00000249116, RMND1, ENSG00000213120, ENSG00000248015, ENSG00000279977, TADA3, AC013480.1, AC079305.1, IL23A, DNAH3, MNT, CPB2-AS1, CISH, KLF6, SYPL1
